Organism: Homo sapiens
Source: Enrichr library Rummagene signatures
Set type: gene sets mined from supplementary tables of open-access papers
Resource: https://rummagene.com/

Labelled down (960):
AASS, ABCA3, ABCA7, ABCB10, ABCC1, ABCF3, ABTB3, ACAD10, ACADVL, ACOT4, ACOT8, ACOXL, ACTN3, ACTR3B, ACTRT1, ACTRT3, ACVR2B, ACYP1, ADAMTS8, ADCY9, ADGRG5, ADM2, ADORA2A, ADRA2C, AFG1L,
AGGF1, AHR, AKIRIN1, ALKBH8, ALPG, ALPI, ALPP, AMH, ANK3, ANKDD1A, ANKLE1, ANKRD27, ANKS6, ANKZF1, ANO8, AP1AR, AP1G2, AP1M2, AP3D1, AP4M1, APBB3, APOM, APOOL, ARFGEF2, ARFGEF3,
ARG2, ARHGAP28, ARHGAP33, ARHGAP4, ARHGAP45, ARHGEF1, ARHGEF16, ARHGEF19, ARHGEF5, ARID4A, ARL14EP, ARMC10, ART3, ASPHD1, ATAD3A, ATAD3B, ATAD3C, ATF3, ATF4, ATG4D, ATP8B2, AUTS2, AXIN1, BANF1, BANP,
BASP1, BCL11B, BCL2L2, BICD1, BICDL1, BIK, BMP4, BNC2, BRAF, BRWD3, BSN, BSPRY, BUB1B-PAK6, BUD23, C1QL1, CABLES1, CAD, CAMK2N2, CAMKK2, CAMKV, CAPN15, CAPRIN2, CARD10, CARMIL2, CASP9,
CAV1, CAV2, CAVIN3, CBLC, CBLN1, CBX3, CCAR1, CCDC136, CCDC14, CCDC66, CCDC74A, CCDC74B, CCL26, CCN1, CCNA1, CCNL1, CD24, CD40, CD74, CDA, CDC14B, CDC14C, CDC42EP5, CDC50B, CDH3,
CDK10, CDK11A, CDK11B, CDK5RAP3, CDS1, CEBPA, CEBPD, CENATAC, CENPT, CEP152, CEP164, CEP20, CEP95, CER1, CFAP298, CFD, CGN, CHAC1, CHCHD10, CHGA, CHGB, CHMP1B, CHMP4C, CHST13, CHTF18,
CIART, CKMT1A, CKMT1B, CLASRP, CLCC1, CLDN15, CLDN7, CLK2, CLN8, CLOCK, CLPSL2, CMSS1, CMTM8, CNRIP1, COA7, COBL, COCH, COG7, COL22A1, COMTD1, CORO1A, CORO2A, COX16, CPT1B, CPT1C,
CRB3, CROCC, CRYGS, CRYM, CSMD2, CTDP1, CTHRC1, CUTC, CUX2, CUZD1, CXCL1, CXCL16, CXCL2, CXCL3, CYB561D1, CYB5R2, CYP2J2, CYP2S1, CYYR1, DACT2, DARS2, DAZAP1, DDIT3, DDX19B, DDX23,
DDX25, DDX27, DDX51, DDX55, DEF6, DENND2B, DFFA, DGKQ, DHDH, DHRS3, DHTKD1, DHX34, DIAPH2, DIDO1, DMC1, DMKN, DMWD, DNAJB12, DNAJC10, DNAJC11, DNAJC14, DNAJC28, DNM1, DNTTIP2, DOCK2,
DOCK3, DOCK6, DOHH, DPP6, DPPA2, DPPA3, DRC4, DTX3, DUSP16, DUSP2, DZANK1, E4F1, EAF2, ECHDC2, EEF2K, EEF2KMT, EGFL7, EGR1, EIF2AK4, EIF4EBP1, ELAVL1, ELL3, ELMO3, EML2, ENTR1,
EPCAM, EPHB6, ERBB3, ESPL1, ESRP1, ESRRA, ETS1, EVI5, EYA3, F11R, F12, FAAH, FABP6, FAHD2A, FAHD2B, FAM156A, FAM156B, FAM86B1, FAM86B2, FANCE, FANCL, FARSB, FBXL15, FBXL16, FBXL6,
FBXO2, FBXW11, FCHO1, FER, FERMT1, FGF13, FGF17, FGF8, FHOD1, FOS, FOSB, FOXO1, FRAS1, FRAT2, FSCN1, FSD1L, FZD5, FZD8, GABBR1, GABBR2, GABRA5, GADD45G, GALNT12, GALNT18, GALNT3,
GARIN1B, GATD1, GFUS, GJC2, GLI1, GMDS, GMEB1, GNG3, GNG4, GNL3L, GNPTAB, GOPC, GPC2, GPC4, GPR160, GPR176, GPR19, GRAMD2B, GRIA3, GRIPAP1, GRM2, GRPR, GRTP1, GSTO2, GTF2H2,
GTF2H2C, GTF2H2C_2, GUCA1A, GUCA1ANB-GUCA1A, GULP1, H1-2, H2AC18, H2AC19, H2AC4, H2AC8, H2BC5, H4C1, H4C11, H4C12, H4C13, H4C14, H4C15, H4C16, H4C2, H4C3, H4C4, H4C5, H4C6, H4C8, H4C9,
HACD4, HAPLN3, HAUS2, HBQ1, HCN3, HCST, HECW2, HELZ2, HESX1, HEXD, HEY1, HIP1R, HIVEP1, HLA-DOA, HLA-DRB1, HLA-DRB3, HLA-DRB4, HLA-DRB5, HMGN3, HMGN5, HNRNPA1, HNRNPA1L2, HNRNPA1L3, HOOK1, HOOK2,
HP1BP3, HPDL, HPS1, HRK, HSD11B2, HSD17B6, HSD17B7, HSF1, HSPA12B, ICA1, ICA1L, IDH1, IDO1, IFI30, IGSF21, IGSF8, IGSF9, IL17RB, IL18, IL27RA, IL2RB, IMP4, INHBE, INPP5B, INPP5E,
INTU, IQCB1, IRF6, IRF9, ITGA2B, ITGB1BP2, ITGB5, ITM2A, ITPK1, ITPR3, IVD, JAM2, JMJD7-PLA2G4B, JPH3, KAT2A, KCND1, KCNG3, KCNK12, KCNK5, KCNK6, KCNN2, KCNS3, KCTD20, KCTD8, KDF1,
KIAA0408, KIFAP3, KIFC2, KIT, KLF15, KLHL21, KLHL27, KRTCAP3, L3HYPDH, LAD1, LAG3, LAMC3, LARGE2, LARP1B, LARP4B, LAYN, LCK, LEFTY1, LEFTY2, LGALS3, LHX4, LIAS, LMNB2, LMOD3, LONP1,
LOXL3, LPCAT4, LPXN, LRBA, LRCH3, LRCH4, LRFN5, LRRC34, LRRFIP1, LTB4R, LTBP3, LTO1, LUC7L3, LYAR, LZTR1, MAL2, MAMDC4, MAN1C1, MAN2C1, MAP3K12, MAP7, MAPK13, MAPK8IP3, MARVELD3, MBP,
MCM8, MCOLN2, MET, METRN, METTL27, METTL3, MFGE8, MICAL1, MIGA2, MIMS1, MINDY1, MINDY2, MKI67, MLPH, MMP24, MMP9, MNS1, MOCS1, MOSMO, MOSPD2, MPL, MPP1, MRPL11, MRPL32, MRS2,
MRTO4, MSI2, MST1, MST1L, MT1X, MT2A, MTF2, MTFR2, MTHFD2L, MTMR7, MUC1, MUTYH, MYB, MYBBP1A, MYCN, MYO1D, MYO1E, MYO5A, MYOZ3, MZF1, N4BP3, NAA11, NACA, NACC1, NAGA,
NAGK, NAT9, NDUFAF7, NDUFB1, NEK8, NFE2, NFKBID, NFKBIZ, NFX1, NIBAN1, NIP7, NIPAL3, NKAIN1, NKTR, NKX3-1, NLE1, NLRP2, NLRP7, NMRK2, NOC2L, NOCT, NODAL, NOL10, NOP56, NOP58,
NOPCHAP1, NPL, NPTX1, NRBP2, NRXN2, NSUN5, NSUN5P2, NT5C3A, NUCLEOLIN, OBSCN, ODF2L, OFD1, OGDHL, OLIG2, OPLAH, OR2A1, OR2A42, ORM1, ORM2, OSBPL10, OSBPL7, OSER1, OTX2, OVOL2, PACSIN1,
PAK6, PAPSS2, PARP6, PASK, PATJ, PAWR, PAXBP1, PBLD, PCED1A, PCNT, PCOLCE, PCOLCE2, PCSK9, PDK3, PDLIM3, PDPK1, PDPK2P, PDZD4, PEX5, PFAS, PFKP, PGAP1, PGGHG, PHAX, PHC1,
PHF21B, PHF5A, PHLDA2, PI4KA, PIEZO1, PILRB, PIM2, PIP4K2B, PKD1, PLA2G10, PLA2G4B, PLA2G4C, PLA2G7, PLAAT1, PLAAT3, PLCB3, PLCG1, PLD2, PLEKHG4, PLEKHJ1, PLPP2, PLXNB1, PMAIP1, PNISR, PNN,
PNPT1, POLD1, POLM, POLR3D, POMC, POT1, POU2F1, PPL, PPM1B, PPM1E, PPP1R12C, PPP1R13L, PPP1R16B, PPTC7, PRDM14, PRG2, PRKAR1B, PRKCB, PRKCH, PRKCQ, PROCA1, PRODH, PROK2, PROM1, PRP4K,
PRPF19, PRRT2, PRRX2, PRSS16, PSIP1, PTPN4, PTPRG, PUM3, PUSL1, PWWP2B, PYCR2, PYY, PYY3, QTGAL, RAB11FIP4, RAB12, RAB1B, RAB1C, RAB25, RAB26, RAB33A, RAB3C, RAB5C, RABGAP1L, RABGGTB,
RAD54L2, RANBP2, RARRES2, RASGRP2, RBFOX2, RBM33, RBP7, RBPMS, RCAN3, RCOR2, RDH13, RECQL4, REEP5, RELB, RELL2, RFLNB, RFTN1, RGL2, RGS10, RGS11, RGS17, RHBDD3, RHOT2, RIMKLA, RIMKLB,
RIMS2, RIMS4, RIT2, RLN1, RLN2, RNASE1, RNF10, RNF135, RNF213, RNH1, RPL29, RPL39L, RPL7L1, RPRD2, RPS15, RPS26, RPS26P11, RPS7, RPUSD4, RRP12, RSRP1, RWDD1, RYBP, SAMD11, SAP18,
SAPCD2, SBNO2, SCAPER, SCG2, SCGB3A2, SCLY, SCNN1A, SECISBP2, SELENOP, SELENOV, SEMA3F, SEMA6C, SETD6, SF1, SFXN4, SGSM2, SH2D2A, SH2D4A, SH3BP1, SH3GL2, SH3GL3, SH3YL1, SHISA2, SIGIRR, SIN3B,
SINHCAF, SIRT1, SKIL, SLC1A1, SLC1A3, SLC25A16, SLC25A21, SLC25A29, SLC25A35, SLC25A37, SLC25A51, SLC25A52, SLC27A2, SLC29A2, SLC2A12, SLC30A3, SLC37A1, SLC38A1, SLC38A12, SLC39A11, SLC39A6, SLC43A1, SLC4A11, SLC51A, SLC52A3,
SLC5A8, SLC6A15, SLC7A10, SLC7A2, SLC7A3, SLC8A2, SLCO4A1, SLX1A, SLX1B, SMARCC2, SMC6, SMG5, SMN1, SMN2, SMPDL3B, SNAI3, SNAPC4, SNTB1, SOCS7, SOX15, SPINT1, SPIRE2, SPN, SPP1, SPR,
SPSB2, SPSB4, SPTBN1, SRF, SRGAP1, SRP19, SRRM2, SRRT, SRSF10, SSB, ST8SIA5, STC1, STC2, STEAP2, STK38L, STMN3, STPG1, STX16, STX1A, STXBP5, STXBP6, SUGP2, SUGT1, SULT1A1, SULT1A2,
SULT1A3, SULT1A4, SULT4A1, SWAP70, SYNC, SYNGR3, SYNJ2BP, SYT13, SYT17, SYT3, TAC3, TAF1C, TAF1D, TAOK1, TARBP1, TBC1D16, TBC1D17, TBC1D2, TC2N, TCEA1, TCEANC2, TCF7L2, TDRD1, TDRP, TENT5B,
TEPSIN, TERF1, TESC, TEX9, TFDP2, THBS1, THTPA, THUMPD2, TIMP4, TJP2, TJP3, TLE1, TLE6, TMEM108, TMEM125, TMEM234, TMEM37, TMEM50B, TMEM54, TMEM62, TMEM63A, TMEM86B, TNFRSF11A, TNFRSF25, TNK2,
TNNC2, TONSL, TRAF2, TRAF3IP2, TRAIP, TRAPPC9, TRERF1, TRIM46, TRIM65, TRMT1, TRMT10C, TRMT61A, TRMU, TROAP, TRPC5, TSACC, TSEN54, TSG101, TSHZ3, TSPAN6, TTC14, TTC7B, TUB, TUBA4A, TUBGCP6,
TWNK, TXLNG, TXNL4A, TYK2, UBALD1, UBXN2A, UGP2, UNC5A, UPF3B, USP25, USP36, USP49, UTF1, UTP15, UVSSA, VAMP1, VAV3, VIPR1, WDFY2, WDR5, WDR53, WDR72, WDR73, WSB1, WWC1,
WWP2, XPO6, XRCC3, YBEY, YBX2, YRDC, YWHAG, ZBTB25, ZBTB3, ZBTB40, ZC2HC1A, ZDHHC11, ZDHHC11B, ZDHHC22, ZDHHC23, ZFP36, ZFP42, ZMYM5, ZNF136, ZNF276, ZNF296, ZNF324, ZNF324B, ZNF333, ZNF334,
ZNF462, ZNF670, ZNF692, ZNF880, ZRSR2, ZRSR2P1, ZSCAN10, ZSCAN2, ZWILCH, ZXDC

Set: PMC3226433-1756-8935-4-20-S1.XLS-Table S4 Myc KD Gene Exp change-Genes Down-Regulated In Myc KD hESC
Study: PMC3226433
